Organism: Caenorhabditis elegans
Source: Gene Ontology annotations
Aspect: molecular function
Evidence codes: IEA electronic annotation

Genes annotated directly (1):
- tbh-1 (Tyramine beta-hydroxylase): enables, IEA

GO term: dopamine beta-monooxygenase activity
Catalysis of the reaction: L-ascorbate + dopamine + O2 = (R)-noradrenaline + dehydroascorbate + H2O.
Identifier: GO:0004500
Synonyms: dopamine b-hydroxylase activity
Parent terms: is a oxidoreductase activity, acting on paired donors, with incorporation or reduction of molecular oxygen, reduced ascorbate as one donor, and incorporation of one atom of oxygen
